GO term: UDP-D-xylose biosynthetic process
Species: Mus musculus
Database: Gene Ontology annotations
Description: The chemical reactions and pathways resulting in the formation of UDP-D-xylose, uridinediphosphoxylose, a substance composed of xylose in glycosidic linkage with uridine diphosphate.
Identifier: GO:0033320
Synonyms: UDP-D-xylose anabolism; UDP-D-xylose biosynthesis; UDP-D-xylose formation; UDP-D-xylose synthesis
Parent terms: is a nucleotide-sugar biosynthetic process; is a UDP-D-xylose metabolic process
Aspect: biological process
Evidence codes: IEA electronic annotation; ISO sequence orthology

Genes annotated directly (1):
- Uxs1 (UDP-glucuronate decarboxylase 1): involved in, IEA; ISO; ISO PMID:11877387
